microRNA set: NONHSAG000095
Species: Homo sapiens
Database: miEAA, NPInter mature

microRNAs (5):
- hsa-miR-491-3p
- hsa-miR-138-2-3p
- hsa-miR-1224-3p
- hsa-miR-299-3p
- hsa-miR-506-3p
